# undecaprenyl-diphosphatase activity

Organism: Pseudomonas aeruginosa PAO1
Source: Gene Ontology annotations
Aspect: molecular function
Evidence codes: IBA biological aspect of ancestor; IEA electronic annotation

Catalysis of the reaction: di-trans,octa-cis-undecaprenyl diphosphate + H2O = di-trans,octa-cis-undecaprenyl phosphate + H+ + phosphate.

Genes annotated directly (1):
- bacA (undecaprenyl-diphosphatase): enables, IEA; IBA

Identifier: GO:0050380
Parent terms: is a polyprenyl diphosphate phosphatase activity
